Organism: Danio rerio
Source: Alliance of Genome Resources disease annotations
Evidence codes: IEA electronic annotation

Associated genes (32):
- apobb.2 (apolipoprotein Bb, tandem duplicate 2): implicated via orthology, IEA based on APOB (Hsa)
- rbp4 (retinol binding protein 4, plasma): marker via orthology, IEA based on RBP4 (Hsa)
- rictorb (RPTOR independent companion of MTOR, complex 2b): implicated via orthology, IEA based on RICTOR (Hsa)
- bub1bb (BUB1 mitotic checkpoint serine/threonine kinase Bb): marker via orthology, IEA based on BUB1B (Hsa)
- axin2 (axin 2 (conductin, axil)): implicated via orthology, IEA based on AXIN2 (Hsa)
- cyp1a (cytochrome P450, family 1, subfamily A): implicated via orthology, IEA based on CYP1A1 (Hsa)
- calr (calreticulin): marker via orthology, IEA based on CALR (Hsa)
- junbb (JunB proto-oncogene, AP-1 transcription factor subunit b): marker via orthology, IEA based on JUNB (Hsa)
- apoeb (apolipoprotein Eb): implicated via orthology, IEA based on APOE (Hsa)
- gstm.1 (glutathione S-transferase mu, tandem duplicate 1): marker via orthology, IEA based on GSTM1 (Hsa)
- dpyda (dihydropyrimidine dehydrogenase a): marker via orthology, IEA based on DPYD (Hsa)
- lrp1bb (low density lipoprotein receptor-related protein 1Bb): implicated via orthology, IEA based on LRP1B (Hsa)
- junba (JunB proto-oncogene, AP-1 transcription factor subunit a): marker via orthology, IEA based on JUNB (Hsa)
- bub1ba (BUB1 mitotic checkpoint serine/threonine kinase Ba): marker via orthology, IEA based on BUB1B (Hsa)
- cyp17a2 (cytochrome P450, family 17, subfamily A, polypeptide 2): implicated via orthology, IEA based on CYP17A1 (Hsa)
- xrcc1 (X-ray repair complementing 1): implicated via orthology, IEA based on XRCC1 (Hsa)
- cyp17a1 (cytochrome P450 family 17 subfamily A member 1): implicated via orthology, IEA based on CYP17A1 (Hsa)
- rictora (RPTOR independent companion of MTOR, complex 2 a): implicated via orthology, IEA based on RICTOR (Hsa)
- apc (APC regulator of WNT signaling pathway): implicated via orthology, IEA based on APC (Hsa)
- apobb.1 (apolipoprotein Bb, tandem duplicate 1): implicated via orthology, IEA based on APOB (Hsa)
- calr3a (calreticulin 3a): marker via orthology, IEA based on CALR (Hsa)
- keap1b (kelch like ECH associated protein 1b): implicated via orthology, IEA based on KEAP1 (Hsa)
- ccr2 (C-C motif chemokine receptor 2): implicated via orthology, IEA based on CCR5 (Hsa)
- apoea (apolipoprotein Ea): implicated via orthology, IEA based on APOE (Hsa)
- keap1a (kelch like ECH associated protein 1a): implicated via orthology, IEA based on KEAP1 (Hsa)
- apoba (apolipoprotein Ba): implicated via orthology, IEA based on APOB (Hsa)
- egf (epidermal growth factor): marker via orthology, IEA based on EGF (Hsa) | implicated via orthology, IEA based on EGF (Hsa)
- lrp1ba (low density lipoprotein receptor-related protein 1Ba): implicated via orthology, IEA based on LRP1B (Hsa)
- gstm.2 (glutathione S-transferase mu tandem duplicate 2): marker via orthology, IEA based on GSTM1 (Hsa)
- ccr11.1 (chemokine (C-C motif) receptor 11.1): implicated via orthology, IEA based on CCR5 (Hsa)
- gli1 (GLI family zinc finger 1): implicated via orthology, IEA based on GLI1 (Hsa)
- dpydb (dihydropyrimidine dehydrogenase b): marker via orthology, IEA based on DPYD (Hsa)

Further genes annotated to more specific terms (28):
ace, actr3, antxr1a, antxr1b, antxr1c, antxr1d, birc2, cdk1, cfl1, clptm1l, ddr2a, ddr2b, gbgt1l1, gbgt1l9, gpx3, ifitm1, il10, mtus1a, mtus1b, ptch1, rac1a, rac1b, tert, tgfa, tjp1a,
tjp1b, tymp, ubr5

Disease: gallbladder cancer
A biliary tract cancer that is located in the gallbladder.
Identifier: DOID:3121
Synonyms: cancer of gallbladder; gallbladder Ca; gall bladder cancer; gall bladder cancers; gallbladder cancers; localized malignant gallbladder neoplasm
Parent terms: is a biliary tract cancer; is a Gallbladder Neoplasms
Child terms with annotated genes: gallbladder carcinoma (28)
